Organism: Homo sapiens
Source: Harmonizome dataset GeneRIF Biological Term Annotations
Set type: biological term
Association: gene-biological term associations from literature-supported statements describing functions of genes
Measurement: association by literature curation

Genes (68):
CDH1, CAT, MSN, KIR3DL1, FGF1, NFKB1, HIF1A, ITGB3, PGR, AGER, AVPR1A, MSI1, PAK1, NOS3, TP53, CTNNB1, CXCR1, MMP7, MMP2, HMOX1, EBAG9, NFKBIA, ESR2, IL10, IL18BP,
CCND1, MDM2, CCL2, TIMP2, TIMP1, CXCL8, TRPV1, OXTR, LIF, VEGFA, PTGS2, PNOC, IL18, ANXA2, IL18R1, CYP17A1, RB1, KIR2DL3, FGF2, CDKN2A, SPP1, BECN1, IL6, BAX, NTF3,
NGFR, DSC2, HLA-G, MMP1, CYP1A1, HMOX2, COMT, NGF, MUC16, BCL2, CDKN1A, GSTM1, GJA1, HOXA10, PPARG, ESR1, NTRK1, MMP9

Set: adenomyosis
